L-ascorbic acid catabolic process
Escherichia coli K-12, Gene Ontology annotations

The chemical reactions and pathways resulting in the breakdown of L-ascorbic acid; L-ascorbic acid ionizes to give L-ascorbate, (2R)-2-[(1S)-1,2-dihydroxyethyl]-4-hydroxy-5-oxo-2,5-dihydrofuran-3-olate, which is required as a cofactor in the oxidation of prolyl residues to hydroxyprolyl, and other reactions.

Identifier: GO:0019854
Synonyms: ascorbate catabolic process; ascorbate catabolism; L-ascorbic acid breakdown; L-ascorbic acid catabolism; L-ascorbic acid degradation; vitamin C catabolic process
Parent terms: is a L-ascorbic acid metabolic process; is a water-soluble vitamin catabolic process; is a monosaccharide catabolic process; is a carboxylic acid catabolic process; is a lactone catabolic process
Aspect: biological process
Evidence codes: IBA biological aspect of ancestor; IEA electronic annotation; IEP expression pattern; IMP mutant phenotype

Genes annotated directly (5):
- ulaG (L-ascorbate-6-phosphate lactonase): acts upstream of or within, IMP PMID:12644495 | involved in, IEA
- ulaF (L-ribulose-5-phosphate 4-epimerase UlaF): involved in, IEA
- sgbH (3-keto-L-gulonate-6-phosphate decarboxylase SgbH): involved in, IBA
- ulaE (L-ribulose-5-phosphate 3-epimerase UlaE): involved in, IEA
- ulaD (3-keto-L-gulonate-6-phosphate decarboxylase UlaD): acts upstream of or within, IEP PMID:14996803 | involved in, IEA; IBA
